alopecia-mental retardation syndrome 4
Mus musculus, Alliance of Genome Resources disease annotations

An alopecia-mental retardation syndrome that has material basis in homozygous or compound heterozygous mutation in the LSS gene on chromosome 21q22.

Identifier: DOID:0080950
Synonyms: alopecia-intellectual disability syndrome 4; APMR4
Parent terms: is a autosomal recessive disease; is a alopecia-mental retardation syndrome
Evidence codes: IEA electronic annotation

Associated genes (1):
- Lss (lanosterol synthase): implicated via orthology, IEA based on LSS (Hsa)
